Organism: Homo sapiens
Source: Harmonizome dataset GeneRIF Biological Term Annotations
Set type: biological term
Association: gene-biological term associations from literature-supported statements describing functions of genes
Measurement: association by literature curation

Genes (259):
ABCA1, ABCB1, ABCB11, ABCC6, ADD1, ADRB2, AGT, AGTR2, AHR, AHRR, AICDA, AKR1C3, ALDH3A2, ANGPTL4, ANK3, APBA2, APOA1, APOE, APP, AR, ATM, ATP7B, ATXN3, B3GNT2, BACE1,
BDNF, BMP2, BRCA1, BRCA2, BRMS1, BST2, C3, C9orf72, CALCRL, CAPG, CAPN10, CAT, CBR3, CBX1, CCL20, CCND1, CD4, CDC37, CDC7, CDK1, CDKN1B, CDKN2A, CHMP6, CHRNA5, CHUK,
COMT, CPB2, CRYGC, CSPG4, CTLA4, CTNNB1, CTSB, CTSF, CTSL, CTSS, CUL3, CUL4B, CXCL16, CXCR6, CYP19A1, CYP1A1, CYP26B1, DDB1, DDB2, DDIT3, DISC1, DRD2, E2F3, EBI3, EDNRB,
ELANE, EPHX1, ESR1, ESR2, F13B, F2RL1, F3, FAS, FCGR2A, FERMT1, FGF2, FKBP6, FLG, FMNL1, FMR1, FOXP3, FTO, GAB2, GBA1, GIT1, GRIA1, GRN, GSTM1, GSTP1, GSTT1,
GTPBP3, GUCY2D, GYPA, HBA1, HBB, HBG2, HFE, HLA-DQB1, HLA-DRB1, HLA-G, HMOX1, HOXD10, HRAS, HSD17B2, HSP90AB1, HSPA5, HSPD1, IGF1, IGFBP2, IKBKB, IKBKG, IL1A, IL1B, IL23R, IL4,
IL6, ITGA2B, ITGA7, KCNA3, KCND3, KCNJ1, KDM6B, KEAP1, KIR2DL2, KMT2A, L1CAM, LGALS3, LIPE, LRP1, MAL, MAOB, MAPK14, MAPT, MBL2, MC1R, MC4R, MDM2, MEFV, MGAT5, MICA,
MIR7-1, MLH1, MMP2, MPO, MSMB, MT-TI, MT-TQ, MTO1, MUTYH, MYC, MYH7, NAIP, NANOS1, NAT1, NAT2, NECAB3, NEU1, NF1, NFE2L2, NFKB1, NNMT, NOS2, NPR1, NQO1, NR1H4,
NR3C1, NR3C2, NRAS, NUB1, OGG1, PAK1, PARP1, PAX6, PCYT1B, PDE11A, PIK3R1, PIN1, PKD1, PLA2G10, PLA2G2A, PLAT, PLAU, POGLUT1, PPARD, PPARG, PPHLN1, PRKAA1, PRKCA, PRKN, PRMT5,
PSEN1, PSIP1, PSMC5, PTEN, PTGS2, PUF60, PVALB, RAC3, RAMP1, RAMP3, RELA, REST, S100A4, S100B, SCT, SCTR, SDHB, SDHC, SDHD, SEL1L, SERPINA1, SF3B1, SIGMAR1, SLC2A1, SLC6A4,
SNCA, SND1, SOD2, SPAST, SRSF6, STAT3, STAT6, SUMF1, SUMO1, TAP1, TAP2, TGFA, TLR7, TLR8, TMEM106B, TNF, TP53, TRIM5, TWSG1, TXN, TXNRD1, UBE2I, UCP2, UGCG, UGT1A1,
UGT1A6, UGT1A7, UGT2B15, ULK1, VCAN, VWF, XRCC3, YBX2, ZNF217

Gene set: modifying
